regulation of amino acid metabolic process
Aspergillus nidulans FGSC A4, Gene Ontology annotations

Any process that modulates the frequency, rate or extent of the chemical reactions and pathways involving amino acids.

Identifier: GO:0006521
Synonyms: regulation of amino acid metabolism
Parent terms: is a regulation of primary metabolic process
Regulates: regulates amino acid metabolic process
Child terms with annotated genes: regulation of arginine catabolic process (2); regulation of amino acid biosynthetic process (1)
Aspect: biological process
Evidence codes: IEA electronic annotation

Genes annotated directly (1):
- cpcB (guanine nucleotide-binding protein subunit beta): involved in, IEA

Further genes annotated to more specific terms (3):
areA, ANIA_00202, schA
